defense response by callose deposition in cell wall
Arabidopsis thaliana, Gene Ontology annotations

Any process in which callose is transported to, and/or maintained in, the cell wall during the defense response. Callose is a linear 1,3-beta-d-glucan formed from UDP-glucose and is found in certain plant cell walls.

Identifier: GO:0052544
Synonyms: callose localization in cell wall during defense response; cell wall callose deposition during defense response; cell wall callose localization during defense response
Parent terms: is a defense response by cell wall thickening; is a defense response by callose deposition; is a callose deposition in cell wall; part of defense response
Aspect: biological process
Evidence codes: IMP mutant phenotype

Genes annotated directly (16):
- GSH1 (glutamate-cysteine ligase): acts upstream of or within, IMP PMID:19095898
- TSA1: acts upstream of or within, IMP PMID:19095898
- MYB51 (myb domain protein 51): acts upstream of or within, IMP PMID:19095898
- CYP79B3 (cytochrome P450, family 79, subfamily B, polypeptide 3): acts upstream of or within, IMP PMID:19095898
- PEN2: acts upstream of or within, IMP PMID:19095898
- CYP81F2 (cytochrome P450, family 81, subfamily F, polypeptide 2): acts upstream of or within, IMP PMID:19095898
- FLS2: acts upstream of or within, IMP PMID:19095898
- CYP79B2 (cytochrome P450, family 79, subfamily B, polypeptide 2): acts upstream of or within, IMP PMID:19095898
- VTC2 (GDP-L-galactose phosphorylase 1): acts upstream of or within, IMP PMID:19095898
- CAD1: acts upstream of or within, IMP PMID:19095898
- EIN2 (NRAMP metal ion transporter family protein): acts upstream of or within, IMP PMID:19095898
- PEN3: acts upstream of or within, IMP PMID:19095898
- GSL05 (glucan synthase-like 5): acts upstream of or within, IMP PMID:19095898
- ETR1 (Signal transduction histidine kinase, hybrid-type, ethylene sensor): acts upstream of or within, IMP PMID:19095898
- UGT74B1 (UDP-glucosyl transferase 74B1): acts upstream of or within, IMP PMID:19095898
- CYP83B1 (cytochrome P450, family 83, subfamily B, polypeptide 1): acts upstream of or within, IMP PMID:19095898
